# sema3b

Organism: Homo sapiens
Source: Harmonizome dataset GeneRIF Biological Term Annotations
Set type: biological term
Association: gene-biological term associations from literature-supported statements describing functions of genes
Measurement: association by literature curation

sema domain, immunoglobulin domain (Ig), short basic domain, secreted, (semaphorin) 3B. The protein encoded by this gene belongs to the class-3 semaphorin/collapsin family, whose members function in growth cone guidance during neuronal development. This family member inhibits axonal extension and has been shown to act as a tumor suppressor by inducing apoptosis. Alternative splicing of this gene results in multiple transcript variants. [provided by RefSeq, Feb 2014] (NCBI Entrez Gene Database, 7869)

Genes (11):
AKT1 CKAP2 CSRNP1 GNAT1 IGFBP6 NRP1 NRP2 RHOA SEMA3B SEMA3G VEGFA
